Set: nonsense mRNA accumulation WBPhenotype:0000508
Species: Caenorhabditis elegans
Database: WormEnrichr library RNAi Phenotypes WormBase 2018
Set type: genes associated with a phenotype

Genes (110):
rpoa-12, smg-2, rpl-18, rpl-23, pqn-41, ctps-1, rps-17, tsr-1, F57B10.8, rps-24, popl-1, let-611, vps-36, eat-6, K12H4.3, znf-236, rpl-8, rpl-5, rpl-7A, rrsr-1, haps-1, smg-1, T07A9.14, rpl-17, Y44F5A.1,
rpl-9, F10E9.4, utp-14, C23G10.2, F27C1.3, smgl-2, let-716, rplp-0, R10H10.7, rrp-8, C25A1.16, Y75B8A.7, Y77E11A.7, rha-2, B0250.7, nst-1, ncbp-1, eif-1, rps-5, rpl-37.1, nol-16, B0280.9, F42C5.9, rpl-37.2, H06I04.3,
smn-1, sars-2, dhcr-7, cyn-12, Y92H12BL.1, ZK1127.4, C48B6.2, pdcd-2, tag-151, ubc-7, eif-1.A, exos-3, fath-1, E02H1.1, rpac-40, rpc-2, ruvb-2, pigb-1, rpl-36A, byn-1, rps-28, exos-7, smg-4, egl-45, emb-9,
nbs-1, ruvb-1, sknr-1, rpac-19, F26E4.4, fat-6, rps-21, spcs-1, rnp-6, K01A6.4, F10E9.5, cars-1, Y61A9LA.10, pept-3, snrp-3, rps-2, Y45F10D.7, Y73B3A.18, T25G3.3, rps-15A, F31D4.2, trd-1, smg-8, acdh-4, pbs-2,
garr-1, rps-12, nhr-61, nola-3, vha-17, smg-5, glp-4, Y49F6B.2, adsl-1, fat-7
